Organism: Danio rerio
Source: FishEnrichr library Anatomy GeneRIF Predicted zscore
Set type: genes predicted for the term from their co-expression with genes already linked to it

Genes (47):
- akap12b (A-kinase anchoring protein 12b)
- amotl2a (angiomotin like 2a)
- anln (anillin, actin binding protein)
- aurkb (aurora kinase B)
- ccnd1 (cyclin D1)
- cdh1 (cadherin 1, type 1, E-cadherin (epithelial))
- chd7 (chromodomain helicase DNA binding protein 7)
- ctcf (CCCTC-binding factor (zinc finger protein))
- cyp11a1.1 (cytochrome P450 family 11 subfamily A member 1, tandem duplicate 1)
- ddx39ab (DExD-box helicase 39Ab)
- desi2 (desumoylating isopeptidase 2)
- dvl2 (dishevelled segment polarity protein 2)
- epb41l5 (erythrocyte membrane protein band 4.1 like 5)
- epcam (epithelial cell adhesion molecule)
- etv4 (ETS variant transcription factor 4)
- fbl (fibrillarin rRNA 2'-O-methyltransferase)
- fgfr1a (fibroblast growth factor receptor 1a)
- fzd7b (frizzled class receptor 7b)
- gdf3 (growth differentiation factor 3)
- gpc4 (glypican 4)
- hdac1 (histone deacetylase 1)
- hmmr (hyaluronan mediated motility receptor)
- kif11 (kinesin family member 11)
- lnx2b (ligand of numb-protein X 2b)
- med24 (mediator complex subunit 24)
- metap2b (methionyl aminopeptidase 2b)
- mtrex (Mtr4 exosome RNA helicase)
- nanog (nanog homeobox)
- plxnb2a.1 (plexin b2a, tandem duplicate 1)
- pou5f3 (POU domain, class 5, transcription factor 3)
- rac1a (Rac family small GTPase 1a)
- rbmx (RNA binding motif protein X-linked)
- rock2a (rho-associated, coiled-coil containing protein kinase 2a)
- ruvbl1 (RuvB-like AAA ATPase 1)
- sae1 (SUMO1 activating enzyme subunit 1)
- sall4 (spalt-like transcription factor 4)
- smarca4a (SWI/SNF related BAF chromatin remodeling complex subunit ATPase 4a)
- smo (smoothened, frizzled class receptor)
- snai1a (snail family zinc finger 1a)
- sox11b (SRY-box transcription factor 11b)
- tdgf1 (teratocarcinoma-derived growth factor 1)
- tjp3 (tight junction protein 3)
- uhrf1 (ubiquitin-like with PHD and ring finger domains 1)
- vangl2 (VANGL planar cell polarity protein 2)
- wls (Wnt ligand secretion mediator)
- yap1 (Yes1 associated transcriptional regulator)
- znf574 (zinc finger protein 574)

Gene set: lens
